Organism: Homo sapiens
Source: Harmonizome dataset GO Biological Process Annotations
Set type: biological process
Association: gene-biological process associations from curated gene annotations
Measurement: association by literature curation

Genes (8):
- FAT4 (FAT atypical cadherin 4)
- IFNG (interferon gamma)
- LIF (LIF interleukin 6 family cytokine)
- PAX2 (paired box 2)
- PAX8 (paired box 8)
- STAT1 (signal transducer and activator of transcription 1)
- WWTR1 (WW domain containing transcription regulator 1)
- YAP1 (Yes1 associated transcriptional regulator)

Gene set: regulation of metanephric nephron tubule epithelial cell differentiation
Any process that modulates the frequency, rate or extent of metanephric nephron tubule epithelial cell differentiation. (Gene Ontology, GO_0072307)
Link: http://amigo.geneontology.org/amigo/term/GO:0072307
